GO term: microtubule plus-end binding
Species: Aspergillus nidulans FGSC A4
Database: Gene Ontology annotations
Description: Binding to the plus end of a microtubule.
Identifier: GO:0051010
Parent terms: is a microtubule binding
Aspect: molecular function
Evidence codes: IBA biological aspect of ancestor; IDA direct assay; IEA electronic annotation

Genes annotated directly (7):
- alpA (protein alpA): enables, IDA PMID:17237365; IEA
- ANIA_00143 (DASH complex subunit DAD3 family protein): contributes to, IBA
- ANIA_02686 (DASH complex subunit DAD1): contributes to, IBA
- ANIA_05116 (tubulin-folding cofactor B): enables, IBA
- eb1 (microtubule-binding protein BIM1): enables, IBA
- kipA (protein kipA): enables, IDA PMID:21785949
- nudI (protein nudI): enables, IDA PMID:11972777
